Curated gene-disease associations, Comparative Toxicogenomics Database
Organism: Homo sapiens
Each line gives the genes, then the name.

BRIP1 (OMIM 609054) -> Fanconi Anemia, Complementation Group J
PALB2 (OMIM 610832) -> Fanconi Anemia, Complementation Group N
ASAH1 (OMIM 228000); SOD2 (PMID 10428046) -> Farber Lipogranulomatosis
BCHE (PMID 6465587) -> Fasciculation
G6PD (PMID 12028056, 16143877) -> Favism
HCN2 (OMIM 602477) -> Febrile Convulsions, Familial, 2
ADGRV1 (OMIM 604352) -> Febrile Convulsions, Familial, 4
UTS2 (PMID 16160878) -> Feeding and Eating Disorders
ESR1 (PMID 22275727) -> Feminization
BMP7 (PMID 16234978) -> Femoral Fractures
COL2A1 (OMIM 608805); POMC (PMID 4326745); TRPV4 (OMIM 617383) -> Femur Head Necrosis
LHB (OMIM 228300) -> Fertile eunuch syndrome
CHUK (PMID 10195895, 10195896, 10346820, 20961246); PRSS8 (PMID 22705055) -> Fetal Diseases
OXT (PMID 2862618) -> Fetal Distress
MAOA (PMID 22340208) -> Fetal Nutrition Disorders
CGB3 (PMID 3816235); PRL (PMID 3816235) -> Fetal Resorption
NFE2L2 (PMID 35204234) -> Fetal Weight
MED12 (PMID 25038752, 26437033); RARA (PMID 26437033) -> Fibroadenoma
COL11A1 (OMIM 228520); COL11A2 (OMIM 614524) -> Fibrochondrogenesis
ANTXR2 (PMID 12973667, 14508707); GRM1 (PMID 24658000) -> Fibroma
APC (PMID 10686957) -> Fibromatosis, Abdominal
NOTCH3 (OMIM 615293); PDGFRB (OMIM 228550) -> Fibromatosis, Congenital Generalized
NF1 (PMID 20601955) -> Fibrosarcoma
PHOX2A (OMIM 602078) -> Fibrosis Of Extraocular Muscles, Congenital, 2
TUBB3 (OMIM 600638) -> Fibrosis Of Extraocular Muscles, Congenital, 3A, with or without Extraocular Involvement
KIF21A (OMIM 135700) -> Fibrosis of Extraocular Muscles, Congenital, 3B
FOS (PMID 7739708); TRIM37 (PMID 14757854) -> Fibrous Dysplasia of Bone
GNAS (PMID 1594625, 18345393, 1944469) -> Fibrous Dysplasia, Polyostotic
GDF5 (OMIM 228900) -> Fibular hypoplasia and complex brachydactyly
FLNC (OMIM 609524) -> Filaminopathy, autosomal dominant
CKAP2L (OMIM 272440) -> Filippi syndrome
SMARCAD1 (OMIM 136000) -> Fingerprints, Absence of
BCS1L (OMIM 603358) -> Finnish lethal neonatal metabolic syndrome
HOXD10 (PMID 15146389, 16450407, 24239177) -> Flatfoot
KNG1 (OMIM 228960) -> Flaujeac factor deficiency
IFNA2 (PMID 16902856) -> Flavivirus Infections
PLA2G5 (OMIM 228980) -> Fleck Retina, Familial Benign
SRCAP (OMIM 136140) -> Floating-harbor syndrome
CDKN2A (PMID 30259626) -> Fluoride Poisoning
PORCN (PMID 17546030, 17546031) -> Focal Dermal Hypoplasia
